# Vamp1

Organism: Mus musculus
Source: miEAA, NPInter mature

microRNAs (13):
- mmu-miR-140-5p
- mmu-miR-153-3p
- mmu-miR-1961
- mmu-miR-199a-5p
- mmu-miR-199b-5p
- mmu-miR-299a-5p
- mmu-miR-299b-3p
- mmu-miR-448-3p
- mmu-miR-493-3p
- mmu-miR-532-5p
- mmu-miR-6386
- mmu-miR-876-5p
- mmu-miR-98-5p
